Organism: Caenorhabditis elegans
Source: Gene Ontology annotations
Aspect: molecular function
Evidence codes: IEA electronic annotation

Genes annotated directly (1):
- F17C8.9: enables, IEA

GO term: L-aspartate dehydrogenase [NAD(P)+] activity
Catalysis of the reaction: Catalysis of the reaction: L-aspartate + NAD(P)+ + H2O = oxaloacetate + NH4+ + NADPH + H+.
Identifier: GO:0033735
Parent terms: is a amino-acid dehydrogenase [NAD(P)+] activity
